# abnormal T-helper 1 cell differentiation

Organism: Mus musculus
Source: Mouse Genome Informatics, Mammalian Phenotype annotations of single-gene genotypes

atypical production of or inability to produce the subset of the type of T-helper cell whose cytokine production favors cellular immune responses and delayed type hypersensitivity

Genes whose perturbation gives this phenotype (21):
- Cd247 (CD247 antigen): Cd247<tm2.1Lov>/Cd247<tm2.1Lov> PMID:22945921
- Cd274 (CD274 antigen): Cd274<tm1Lpc>/Cd274<tm1Lpc> PMID:20639491
- Gadd45b (growth arrest and DNA-damage-inducible 45 beta): Gadd45b<tm1Flv>/Gadd45b<tm1Flv> PMID:14691480
- Gadd45g (growth arrest and DNA-damage-inducible 45 gamma): Gadd45g<tm1Flv>/Gadd45g<tm1Flv> PMID:14691480
- Gpr174 (G protein-coupled receptor 174): Gpr174<tm1Cys>/Y PMID:26077720
- Ifngr2 (interferon gamma receptor 2): Ifngr2<tm1Pbro>/Ifngr2<tm1Pbro> PMID:9653170
- Il2 (interleukin 2): Il2<tm1Hor>/Il2<tm1Hor> PMID:8977180
- Irf4 (interferon regulatory factor 4): Irf4<tm1Mak>/Irf4<tm1Mak> PMID:12189207
- Map4k3 (mitogen-activated protein kinase kinase kinase kinase 3): Map4k3<Gt(RRO270)Byg>/Map4k3<Gt(RRO270)Byg> PMID:21983831
- Mapk8 (mitogen-activated protein kinase 8): Mapk8<tm1Flv>/Mapk8<tm1Flv> PMID:9851932
- Mapk9 (mitogen-activated protein kinase 9): Mapk9<tm1Flv>/Mapk9<tm1Flv> PMID:9806643
- Pcsk1 (proprotein convertase subtilisin/kexin type 1): Pcsk1<tm1Dfs>/Pcsk1<tm1Dfs> PMID:22396549
- Prkcq (protein kinase C, theta): Prkcq<tm1Litt>/Prkcq<tm1Litt> PMID:15528385
- Ptger1 (prostaglandin E receptor 1 (subtype EP1)): Ptger1<tm1Sna>/Ptger1<tm1Sna> PMID:17967902
- Rel (Rel proto-oncogene, NFKB subunit): Rel<tm1Hcl>/Rel<tm1Hcl> PMID:12235116
- Sema4a (sema domain, immunoglobulin domain (Ig), transmembrane domain (TM) and short cytoplasmic domain, (semaphorin) 4A): Sema4a<tm1Kik>/Sema4a<tm1Kik> PMID:15780988
- Sit1 (suppression inducing transmembrane adaptor 1): Sit1<tm1Lsmn>/Sit1<tm1Lsmn> PMID:16107703
- Slc1a5 (solute carrier family 1 (neutral amino acid transporter), member 5): Slc1a5<tm1Tac>/Slc1a5<tm1Tac> PMID:24792914
- Stat6 (signal transducer and activator of transcription 6): Stat6<tm1Jni>/Stat6<tm1Jni> PMID:8602264; Stat6<tm1Jni>/Stat6<tm1Jni> PMID:9834104
- Tbx21 (T-box 21): Tbx21<tm1Glm>/Tbx21<tm1Glm> PMID:11786644
- Unc93b1 (unc-93 homolog B1, TLR signaling regulator): Unc93b1<tm1.1Kmiy>/Unc93b1<tm1.1Kmiy> PMID:21683627

Identifier: MP:0008088
Synonyms: abnormal helper T cell type 1 cell differentiation; abnormal helper T lymphocyte type 1 cell differentiation; abnormal helper T-cell type 1 cell differentiation; abnormal helper T-lymphocyte type 1 cell differentiation; abnormal T helper 1 cell differentiation; abnormal TH1 cell differentiation
Parent terms: is a abnormal T-helper 1 cell morphology; is a abnormal CD4-positive T cell differentiation
